Duodenitis
Homo sapiens, Enrichr library PheWeb 2019

Set type: genes mapped to variants associated with a trait
Resource: http://pheweb.sph.umich.edu/

Genes (17):
- HTR7 (5-hydroxytryptamine receptor 7)
- TRIM29 (tripartite motif containing 29)
- MCPH1 (microcephalin 1)
- EXT1 (exostosin glycosyltransferase 1)
- SLC15A1 (solute carrier family 15 member 1)
- FAM181B (family with sequence similarity 181 member B)
- MED30 (mediator complex subunit 30)
- ARL4C (ARF like GTPase 4C)
- C10orf95 (chromosome 10 open reading frame 95)
- EPHA7 (EPH receptor A7)
- PSMA5 (proteasome 20S subunit alpha 5)
- SCIN (scinderin)
- GBF1 (golgi brefeldin A resistant guanine nucleotide exchange factor 1)
- CYTH4 (cytohesin 4)
- NFKB2 (nuclear factor kappa B subunit 2)
- ARHGAP42 (Rho GTPase activating protein 42)
- ATXN2 (ataxin 2)
